renal water retention
Homo sapiens, Gene Ontology annotations

The process in which renal water excretion is decreased.

Identifier: GO:0003092
Synonyms: negative regulation of renal water excretion
Parent terms: is a negative regulation of urine volume
Aspect: biological process
Evidence codes: TAS traceable author statement

Genes annotated directly (1):
- AVPR2 (arginine vasopressin receptor 2): involved in, TAS PMID:1303257
